GO term: positive regulation of mesenchymal cell proliferation involved in ureter development
Species: Homo sapiens
Database: Gene Ontology annotations
Description: Any process that activates or increases the frequency, rate or extent of mesenchymal cell proliferation involved in ureter development.
Identifier: GO:2000729
Parent terms: is a positive regulation of mesenchymal cell proliferation; is a positive regulation of developmental process
Regulates: positively regulates mesenchymal cell proliferation involved in ureter development
Aspect: biological process
Evidence codes: IEA electronic annotation; ISS sequence or structural similarity

Genes annotated directly (1):
- SHH (sonic hedgehog signaling molecule): involved in, ISS; IEA
